AT2 cells, Lung
Homo sapiens, singleCellBase

Papers: Proliferating SPP1/MERTK-expressing macrophages in idiopathic pulmonary fibrosis | Single-cell analysis reveals bronchoalveolar epithelial dysfunction in COVID-19 patients
Tissue: Lung

Markers, PMID 31221805 (1):
- SFTPC (surfactant protein C)

Markers, PMID 32671793 (13):
PGC, SFTPA1, SFTPC, ABCA3, SFTPD, LRRK2, ALOX15B, ROS1, SFTPA2, NAPSA, SFTPB, SFTA2, FGG
